Organism: Homo sapiens
Source: Enrichr library BioPlex 2017
Set type: proteins that physically interact with the named protein or belong to its complex
Resource: http://bioplex.hms.harvard.edu/

Genes (62):
ARGLU1 BUD13 C8orf33 CCDC137 CEBPZ CNBP DCAF1 DDX24 DDX27 DDX31 DDX52 DDX54 DDX56 DKC1 FTSJ3 FYTTD1 GNL2 GTPBP4 GZF1 HERC5 MYBBP1A NOC3L NOP2 NSD2 PPAN-P2RY11
PPIG PUM3 RBM28 RBM34 RBM4 REXO4 RPF1 RPF2 RPL26L1 RPL28 RPL30 RPL36AL RPL4 RPS8 RRP8 RRS1 RSBN1L SCAF1 SPOUT1 SRRM1 STAU1 STAU2 TAF1A TAF1C TAF1D
TRAF4 TTF1 ZBTB24 ZCCHC7 ZFP62 ZKSCAN8 ZNF22 ZNF512 ZNF526 ZNF668 ZNF768 ZSCAN25

Gene list: RPL14
